Organism: Drosophila melanogaster
Source: FlyBase phenotype annotations (phenotypic class, or the anatomical structure affected)

Genes whose perturbation gives this phenotype (46):
- Abd-B (Abdominal B): Abd-B<iab8-rv10> (somatic clone) PMID:16453854; Abd-B<S11> (somatic clone) PMID:16453854; Abd-B<iab8-rv5> (somatic clone) PMID:16453854; 10 more
- alb (alberich): alb<404>
- Asx (Additional sex combs): Asx<unspecified>; Asx<22P4> (ectopic) PMID:22096074
- bcd (bicoid): bcd<unspecified>
- cad (caudal): cad<3> PMID:9609826; cad<2> PMID:9609826
- caly (calypso): caly<2> (ectopic, maternal effect) PMID:17717194
- cic (capicua): cic<ΔC2.Tag:HA> PMID:17255944
- cnk (connector enhancer of ksr): cnk<unspecified> (germline clone) PMID:9927462
- cri: cri<1> PMID:11973305
- dome (domeless): dome<G0217> (germline clone) PMID:11696329
- dos (daughter of sevenless): dos<R31> (germline clone) PMID:8681385; dos<P115> (germline clone) PMID:10882065; dos<P115> (germline clone) PMID:8681385
- fs(1)M3 (female sterile (1) M3): fs(1)M3<1901> PMID:10511556
- fs(1)N (female sterile (1) Nasrat): fs(1)N<12> PMID:1651183
- hb (hunchback): hb<unspecified>; hb<C20-hb> PMID:2846287; hb<12> PMID:7555732; 2 more
- kis (kismet): kis<1> (germline clone) PMID:10021337
- kni (knirps): kni<IIIE48>
- lin (lines): lin<unspecified>
- nanos (nanos): nanos<L7>; nanos<unspecified>
- osk (oskar): osk<unspecified>
- Pc (Polycomb): Pc<unspecified>
- Pcl (Polycomblike): Pcl<unspecified>
- pho (pleiohomeotic): pho<cv> (ectopic, maternal effect) PMID:10850656
- psq (pipsqueak): psq<P4> (maternal effect) PMID:8306882; psq<HK38> (maternal effect) PMID:8306882; psq<P1> (maternal effect) PMID:8306882; 3 more
- pum (pumilio): pum<unspecified>
- put (punt): put<51> (heat sensitive) PMID:9504926; put<88> (heat sensitive) PMID:9504926; put<10460> (heat sensitive) PMID:9504926; 1 more
- Raf (Raf oncogene): Raf<7> (non-rescuable maternal effect) PMID:3926563; Raf<5> PMID:3926563; Raf<11> PMID:9811584; 2 more
- Ras85D (Ras oncogene at 85D): Ras85D<ΔC40B> PMID:9811584; Ras85D<ΔC40B> (germline clone) PMID:10075855
- rl (rolled): rl<Sem> (maternal effect) PMID:8124723
- Sce (Sex combs extra): Sce<1> (ectopic) PMID:12963114; Sce<1> (ectopic, rescuable maternal effect) PMID:15147763
- Shc (SHC-adaptor protein): Shc<111-40> (germline clone, maternal effect) PMID:10882065; Shc<BG> (germline clone, maternal effect) PMID:10882065
- Stat92E (Signal-transducer and activator of transcription protein at 92E): Stat92E<6349> (germline clone) PMID:16277982
- stau (staufen): stau<unspecified>
- swa (swallow): swa<unspecified>
- tkv (thickveins): tkv<Sz-1> PMID:8001784
- tll (tailless): tll<1>
- tor (torso): tor<rv66> PMID:9811584; tor<rv66> PMID:8458578; tor<unspecified>; 2 more
- trk (trunk): trk<1> (maternal effect) PMID:20008569; trk<5> PMID:10089881
- tsl (torso-like): tsl<unspecified>; tsl<PZRev32> (maternal effect) PMID:12814553; tsl<3> PMID:2385293
- ttf (tintenfisch): ttf<2L-396-40> (germline clone, maternal effect)
- tud (tudor): tud<unspecified> (maternal effect)
- upd1 (unpaired 1): upd1<YC43> PMID:16277982
- upd3 (unpaired 3): upd3<UE69> PMID:16277982
- vas (vasa): vas<unspecified>
- vls (valois): vls<unspecified> (maternal effect)
- X-162-11 (X-162-11): X-162-11<X-162-11>
- X-200-22 (X-200-22): X-200-22<X-200-22>

Phenotype: embryonic abdominal segment 8
Any abdominal segment 8 of the embryo.
Identifier: FBbt:00000180
Parent terms: is a abdominal segment 8; is a embryonic terminal segment
